Geothlypis trichas: curated Gene Ontology annotations
Source: UniProt-GOA
Evidence codes: ISS sequence or structural similarity

absorption of visible light (biological process, GO:0016038)
- SWS1 (G-protein coupled receptors family 1 profile domain-containing protein): involved in, ISS
- SWS2 (G-protein coupled receptors family 1 profile domain-containing protein): involved in, ISS

mitochondrial inner membrane (cellular component, GO:0005743)
- MT-CYB (Cytochrome b): located in, ISS
